# negative regulation of peptidyl-tyrosine phosphorylation (GO:0050732)

Organism: Mus musculus
Source: miEAA, GO Annotations indirect mature

microRNAs (49):
- mmu-miR-466a-5p
- mmu-miR-29a-3p
- mmu-miR-136-5p
- mmu-miR-181a-5p
- mmu-miR-29b-3p
- mmu-miR-466d-3p
- mmu-miR-1a-3p
- mmu-miR-568
- mmu-miR-3076-5p
- mmu-miR-362-3p
- mmu-miR-466d-5p
- mmu-miR-493-3p
- mmu-miR-466f-3p
- mmu-miR-494-3p
- mmu-miR-466p-5p
- mmu-miR-9-5p
- mmu-miR-1187
- mmu-miR-362-5p
- mmu-miR-466k
- mmu-miR-7b-5p
- mmu-miR-1198-5p
- mmu-miR-15a-5p
- mmu-miR-34b-5p
- mmu-miR-301b-3p
- mmu-miR-467f
- mmu-miR-211-5p
- mmu-miR-466e-5p
- mmu-miR-466e-3p
- mmu-miR-466i-3p
- mmu-miR-3065-5p
- mmu-miR-181b-5p
- mmu-miR-18a-5p
- mmu-miR-133a-3p
- mmu-miR-126a-3p
- mmu-miR-743a-3p
- mmu-miR-466l-5p
- mmu-miR-204-5p
- mmu-miR-466a-3p
- mmu-miR-743b-3p
- mmu-miR-467g
- mmu-miR-335-3p
- mmu-miR-466i-5p
- mmu-miR-3090-5p
- mmu-miR-346-3p
- mmu-miR-669b-5p
- mmu-miR-329-3p
- mmu-miR-669f-3p
- mmu-miR-297b-3p
- mmu-miR-511-3p
